Organism: Schizosaccharomyces pombe
Source: Gene Ontology annotations
Aspect: biological process
Evidence codes: IMP mutant phenotype

Genes annotated directly (2):
- ase1 (antiparallel microtubule cross-linking factor Ase1): involved in, IMP PMID:32723864
- klp2 (kinesin-14 family minus-end directed microtubule motor Klp2): involved in, IMP PMID:32723864

GO term: mitotic spindle formation (spindle phase two)
The spindle organization process in which the spindle is maintained at a constant length during mitotic metaphase.
Identifier: GO:0140641
Synonyms: metaphase spindle stability; metaphase spindle stabilization
Parent terms: is a mitotic spindle assembly
